Gene list: cellular response to nitrogen starvation (GO:0006995)
Species: Caenorhabditis elegans
Database: WormEnrichr library Coexpression Predicted GO Biological Process 2018
Set type: genes predicted for the term from their co-expression with genes already linked to it

Genes (121):
- ssup-72 (RNA polymerase II subunit A C-terminal domain phosphatase ssup-72)
- ubh-2 (Ubiquitin carboxyl-terminal hydrolase)
- bir-1 (Chromosomal passenger complex protein bir-1)
- zen-4 (Kinesin-like protein)
- rnp-3 (RRM domain-containing protein)
- lsm-1 (U6 snRNA-associated Sm-like protein LSm1)
- atg-16.2 (Autophagic-related protein 16.2)
- sys-1 (Beta-catenin homolog sys-1)
- hmg-1.1 (HMG box domain-containing protein)
- rbm-22 (Pre-mRNA-splicing factor RBM22)
- dscc-1 (Sister chromatid cohesion protein DCC1)
- rnp-4 (RNA-binding protein rnp-4)
- sex-1 (Steroid hormone receptor family member cnr14)
- lin-53 (putative histone-binding protein lin-53)
- bath-43
- cdl-1 (Histone RNA hairpin-binding protein)
- fndc-1 (FUN14 domain-containing protein fndc-1)
- asd-1 (RRM domain-containing protein)
- mdt-10 (Mediator of RNA polymerase II transcription subunit 10)
- fox-1 (Sex determination protein fox-1)
- copz-1 (putative coatomer subunit zeta)
- mig-2 (Ras-related C3 botulinum toxin substrate 1;Signal recognition particle protein)
- atg-18 (Autophagy-related protein 18)
- gnrr-2 (G-protein coupled receptors family 1 profile domain-containing protein)
- C56E6.2 (Ras-related protein Rab-21)
- mis-12 (uncharacterized protein)
- rsp-4 (putative splicing factor, arginine/serine-rich 4)
- taf-10 (Transcription initiation factor TFIID subunit 10)
- dpff-1 (Zinc finger protein dpff-1)
- memb-1 (Golgi SNAP receptor complex member 2 homolog memb-1)
- mdt-18 (Mediator of RNA polymerase II transcription subunit 18)
- lin-54 (CRC domain-containing protein;Protein lin-54)
- cdt-1 (CDT1 Geminin-binding domain-containing protein)
- F54E7.9 (N-terminal methionine N(alpha)-acetyltransferase NatE)
- gsp-2 (Serine/threonine-protein phosphatase PP1-beta)
- W09G3.8 (Immediate early response 3-interacting protein 1)
- lsy-2 (Zinc finger protein lsy-2)
- pap-1 (Poly(A) polymerase)
- rsp-6 (putative splicing factor, arginine/serine-rich 6)
- bud-31 (Protein BUD31 homolog)
- swan-1 (WD_REPEATS_REGION domain-containing protein)
- syx-3 (Putative syntaxin-3)
- lgg-3 (Ubiquitin-like protein atg-12)
- exos-7 (Ribosomal RNA-processing protein 42)
- rab-14 (Ras-related protein Rab-14)
- set-1 (Histone-lysine N-methyltransferase set-1;SET domain-containing protein)
- F49C12.11 (Translation machinery-associated protein 7 homolog)
- cks-1 (Cyclin-dependent kinases regulatory subunit)
- unc-37 (Transcription factor unc-37)
- snr-3 (Sm domain-containing protein;putative small nuclear ribonucleoprotein Sm D1)
- F22B5.10 (Calcium load-activated calcium channel homolog)
- sel-12 (Presenilin sel-12)
- ubc-16 (Ubiquitin-conjugating enzyme E2 W)
- tam-1 (RING-type domain-containing protein)
- lsm-3 (U6 snRNA-associated Sm-like protein LSm3)
- hrpa-1 (Heterogeneous nuclear ribonucleoprotein A1)
- arch-1 (Protein archease-like)
- cfim-1 (Cleavage and polyadenylation specificity factor subunit 5)
- elof-1 (Transcription elongation factor 1 homolog)
- ash-2 (B30.2/SPRY domain-containing protein;Set1/Ash2 histone methyltransferase complex subunit ash-2)
- hlh-2 (Helix-loop-helix protein hlh-2)
- arf-1 (ADP-ribosylation factor 1-like 2)
- vhl-1 (von Hippel-Lindau tumor suppressor homolog)
- pix-1 (SH3 domain-containing protein)
- ekl-4 (DNA methyltransferase 1-associated protein 1)
- ubc-3 (UBC core domain-containing protein;UBIQUITIN_CONJUGAT_2 domain-containing protein)
- taf-12 (Transcription initiation factor TFIID subunit 12)
- rpb-7 (DNA-directed RNA polymerase II subunit RPB7)
- phaf-1 (PHAF1 protein T01G9.2)
- kbp-2 (Mediator of RNA polymerase II transcription subunit 21)
- cdc-14 (Tyrosine-protein phosphatase cdc-14)
- snr-4 (putative small nuclear ribonucleoprotein Sm D2)
- mdf-2 (HORMA domain-containing protein;Mitotic spindle assembly checkpoint protein MAD2A)
- lin-37 (uncharacterized protein)
- cap-2 (F-actin-capping protein subunit beta)
- apc-11 (Anaphase-promoting complex subunit 11)
- lnp-1 (Endoplasmic reticulum junction formation protein lunapark;Endoplasmic reticulum junction formation protein lunapark-1)
- rnp-2 (RRM domain-containing protein)
- dpy-27 (Chromosome condensation protein dpy-27)
- snr-1 (Small nuclear ribonucleoprotein Sm D3)
- snrp-3 (U1 small nuclear ribonucleoprotein C)
- sam-4 (BLOC-1-related complex subunit 5)
- gfl-1 (YEATS domain-containing protein)
- cyn-10 (Peptidyl-prolyl cis-trans isomerase 10)
- hsb-1 (Heat shock factor-binding protein 1)
- alg-2 (Protein argonaute-1)
- sftb-6 (Splicing factor 3B subunit 6-like protein)
- pen-2 (Gamma-secretase subunit pen-2)
- lgg-1 (Protein lgg-1)
- cav-1 (Caveolin;Caveolin-1)
- phip-1 (Sex-regulated protein janus-B)
- flwr-1 (Calcium channel flower)
- sorf-1 (Suppressor of organelle fusion 1)
- ced-9 (Apoptosis regulator ced-9)
- baf-1 (Barrier-to-autointegration factor 1)
- snfc-5 (SWI/SNF Subunit INI1 DNA binding domain-containing protein)
- hmg-1.2 (High mobility group protein 1.2)
- smo-1 (Small ubiquitin-related modifier)
- pola-1 (DNA polymerase)
- pbrm-1 (Bromo domain-containing protein;HMG box domain-containing protein)
- hel-1 (Spliceosome RNA helicase DDX39B homolog)
- mag-1 (Protein mago nashi homolog)
- repo-1 (Splicing factor 3A subunit 2)
- dct-1 (NIP3 homolog)
- blos-1 (Biogenesis of lysosome-related organelles complex 1 subunit 1)
- R04A9.7 (Non-specific serine/threonine protein kinase)
- kin-10 (Casein kinase II subunit beta)
- cdk-4 (Cyclin-dependent kinase 4 homolog)
- cht-1 (putative endochitinase)
- sms-2 (Phosphatidylcholine:ceramide cholinephosphotransferase 2)
- mrg-1 (Mortality factor related protein 1)
- dpy-30 (Dosage compensation protein dpy-30)
- bra-1 (MYND-type domain-containing protein)
- emc-6 (ER membrane protein complex subunit 6)
- tsp-21 (Tetraspanin-21)
- his-72 (Histone H3.3 type 2)
- cec-4 (Chromo domain-containing protein cec-4)
- rpb-9 (DNA-directed RNA polymerase II subunit rpb-9)
- skr-1 (Skp1-related protein)
- nrde-3 (Nuclear RNAi defective-3 protein)
- rsp-2 (putative splicing factor, arginine/serine-rich 2)
